Organism: Homo sapiens
Source: miEAA, miRTarBase mature

microRNAs (106):
- hsa-miR-1207-5p
- hsa-miR-1255a
- hsa-miR-1255b-5p
- hsa-miR-1272
- hsa-miR-1293
- hsa-miR-134-5p
- hsa-miR-1343-5p
- hsa-miR-146a-3p
- hsa-miR-149-3p
- hsa-miR-17-5p
- hsa-miR-187-3p
- hsa-miR-1908-5p
- hsa-miR-1915-3p
- hsa-miR-198
- hsa-miR-210-3p
- hsa-miR-211-3p
- hsa-miR-218-5p
- hsa-miR-3118
- hsa-miR-3141
- hsa-miR-3150a-3p
- hsa-miR-3165
- hsa-miR-3175
- hsa-miR-3184-5p
- hsa-miR-331-3p
- hsa-miR-3614-5p
- hsa-miR-363-5p
- hsa-miR-3657
- hsa-miR-3660
- hsa-miR-3674
- hsa-miR-3691-5p
- hsa-miR-3692-3p
- hsa-miR-423-5p
- hsa-miR-4270
- hsa-miR-4426
- hsa-miR-4433a-5p
- hsa-miR-4433b-5p
- hsa-miR-4434
- hsa-miR-4441
- hsa-miR-4446-3p
- hsa-miR-4483
- hsa-miR-4505
- hsa-miR-4516
- hsa-miR-4526
- hsa-miR-4537
- hsa-miR-4539
- hsa-miR-4647
- hsa-miR-4662b
- hsa-miR-4669
- hsa-miR-4688
- hsa-miR-4703-3p
- hsa-miR-4714-5p
- hsa-miR-4723-5p
- hsa-miR-4726-3p
- hsa-miR-4728-5p
- hsa-miR-4763-3p
- hsa-miR-486-3p
- hsa-miR-491-5p
- hsa-miR-5002-3p
- hsa-miR-5090
- hsa-miR-5589-5p
- hsa-miR-5698
- hsa-miR-5703
- hsa-miR-574-5p
- hsa-miR-576-3p
- hsa-miR-5787
- hsa-miR-6090
- hsa-miR-6132
- hsa-miR-635
- hsa-miR-663a
- hsa-miR-6719-3p
- hsa-miR-6721-5p
- hsa-miR-6730-3p
- hsa-miR-6743-5p
- hsa-miR-6744-5p
- hsa-miR-6745
- hsa-miR-6754-5p
- hsa-miR-6756-5p
- hsa-miR-6763-5p
- hsa-miR-6764-5p
- hsa-miR-6766-5p
- hsa-miR-6774-5p
- hsa-miR-6775-5p
- hsa-miR-6776-5p
- hsa-miR-6777-3p
- hsa-miR-6777-5p
- hsa-miR-6785-5p
- hsa-miR-6787-5p
- hsa-miR-6807-5p
- hsa-miR-6816-5p
- hsa-miR-6825-5p
- hsa-miR-6827-5p
- hsa-miR-6836-5p
- hsa-miR-6840-3p
- hsa-miR-6867-5p
- hsa-miR-6870-5p
- hsa-miR-6878-5p
- hsa-miR-6883-5p
- hsa-miR-6889-5p
- hsa-miR-7111-5p
- hsa-miR-7112-3p
- hsa-miR-744-5p
- hsa-miR-885-3p
- hsa-miR-922
- hsa-miR-92a-2-5p
- hsa-miR-92b-5p
- hsa-miR-939-5p

microRNA set: MNT
